positive regulation of renal sodium excretion
Homo sapiens, miEAA, miRPathDB GO Biological process mature

microRNAs (1):
hsa-miR-130a-3p
